GO term: endochitinase activity
Species: Xenopus tropicalis
Database: Gene Ontology annotations
Description: Catalysis of the hydrolysis of nonterminal (1->4)-beta linkages of N-acetyl-D-glucosamine (GlcNAc) polymers of chitin and chitodextrins. Typically, endochitinases cleave randomly within the chitin chain.
Identifier: GO:0008843
Synonyms: 1,4-beta-poly-N-acetylglucosaminidase; chitinase; chitodextrinase; poly-beta-glucosaminidase
Parent terms: is a chitinase activity
Aspect: molecular function
Evidence codes: IEA electronic annotation

Genes annotated directly (3):
- chia (chitinase acidic): enables, IEA
- chit1 (chitinase 1 (chitotriosidase)): enables, IEA
- XB5763442 (provisional ortholog of chitinase acidic): enables, IEA
